Organism: Mus musculus
Source: miEAA, GO Annotations indirect mature

microRNAs (4):
- mmu-miR-148a-3p
- mmu-miR-3087-3p
- mmu-miR-3470a
- mmu-miR-3967

microRNA set: Fc receptor-mediated immune complex endocytosis (GO:0160006)
